Organism: Mus musculus
Source: Enrichr library KOMP2 Mouse Phenotypes 2022
Set type: genes associated with a phenotype
Resource: https://www.mousephenotype.org/

Genes (137):
- Aak1 (AP2 associated kinase 1)
- Abhd8 (abhydrolase domain containing 8)
- Acsl5 (acyl-CoA synthetase long-chain family member 5)
- Adgrf5 (adhesion G protein-coupled receptor F5)
- Akap9 (A kinase anchor protein 9)
- Aldh2 (aldehyde dehydrogenase 2, mitochondrial)
- Amfr (autocrine motility factor receptor)
- Angptl3 (angiopoietin-like 3)
- Ankrd12 (ankyrin repeat domain 12)
- Apoc4 (apolipoprotein C-IV)
- Arhgef4 (Rho guanine nucleotide exchange factor 4)
- Atad2b (ATPase family, AAA domain containing 2B)
- Atad3a (ATPase family, AAA domain containing 3A)
- Atg4b (autophagy related 4B, cysteine peptidase)
- Atp11a (ATPase, class VI, type 11A)
- Baat (bile acid-Coenzyme A: amino acid N-acyltransferase)
- Baz1b (bromodomain adjacent to zinc finger domain, 1B)
- Bcorl1 (BCL6 co-repressor-like 1)
- Bhlhe40 (basic helix-loop-helix family, member e40)
- Bzw2 (basic leucine zipper and W2 domains 2)
- C1qtnf1 (C1q and tumor necrosis factor related protein 1)
- C2cd4b (C2 calcium-dependent domain containing 4B)
- Camsap3 (calmodulin regulated spectrin-associated protein family, member 3)
- Cbx6 (chromobox 6)
- Ccdc92 (coiled-coil domain containing 92)
- Celf4 (CUGBP, Elav-like family member 4)
- Celsr1 (cadherin, EGF LAG seven-pass G-type receptor 1)
- Cenpo (centromere protein O)
- Cracdl (capping protein inhibiting regulator of actin like)
- Ctsa (cathepsin A)
- Cyp27a1 (cytochrome P450, family 27, subfamily a, polypeptide 1)
- Dbn1 (drebrin 1)
- Dbnl (drebrin-like)
- Dcun1d3 (defective in cullin neddylation 1 domain containing 3)
- Ddx51 (DEAD box helicase 51)
- Dennd5b (DENN domain containing 5B)
- Dll1 (delta like canonical Notch ligand 1)
- Dmxl2 (Dmx-like 2)
- Dnajc10 (DnaJ heat shock protein family (Hsp40) member C10)
- Dscc1 (DNA replication and sister chromatid cohesion 1)
- Dtx3l (deltex 3-like, E3 ubiquitin ligase)
- Dusp26 (dual specificity phosphatase 26)
- Dusp7 (dual specificity phosphatase 7)
- Dym (dymeclin)
- Dync1i2 (dynein cytoplasmic 1 intermediate chain 2)
- Egfr (epidermal growth factor receptor)
- Elk4 (ETS transcription factor ELK4)
- Elmod1 (ELMO/CED-12 domain containing 1)
- Emcn (endomucin)
- Enc1 (ectodermal-neural cortex 1)
- Ensa (endosulfine alpha)
- Eps8l2 (EPS8-like 2)
- Esco1 (establishment of sister chromatid cohesion N-acetyltransferase 1)
- Etv6 (ets variant 6)
- Far2 (fatty acyl CoA reductase 2)
- Fbf1 (Fas binding factor 1)
- Fgd5 (FYVE, RhoGEF and PH domain containing 5)
- Fhl1 (four and a half LIM domains 1)
- Gatm (glycine amidinotransferase (L-arginine:glycine amidinotransferase))
- Gc (vitamin D binding protein)
- Gpr146 (G protein-coupled receptor 146)
- Hells (helicase, lymphoid specific)
- Hr (Hr, lysine demethylase and nuclear receptor corepressor)
- Hspb6 (heat shock protein family B (small) member 6)
- Il2ra (interleukin 2 receptor, alpha chain)
- Kat2b (K(lysine) acetyltransferase 2B)
- Kics2 (KICSTOR subunit 2)
- Kif21b (kinesin family member 21B)
- Krtap17-1 (keratin associated protein 17-1)
- Lactb (lactamase, beta)
- Larp1 (La ribonucleoprotein 1, translational regulator)
- Marchf9 (membrane associated ring-CH-type finger 9)
- Myh7b (myosin, heavy chain 7B, cardiac muscle, beta)
- Mysm1 (myb-like, SWIRM and MPN domains 1)
- Myzap (myocardial zonula adherens protein)
- Nab2 (Ngfi-A binding protein 2)
- Ndufs3 (NADH:ubiquinone oxidoreductase core subunit S3)
- Ngdn (neuroguidin, EIF4E binding protein)
- Nrxn1 (neurexin I)
- Nucks1 (nuclear casein kinase and cyclin-dependent kinase substrate 1)
- Pabpc4 (poly(A) binding protein, cytoplasmic 4)
- Padi4 (peptidyl arginine deiminase, type IV)
- Parvb (parvin, beta)
- Pcdhb13 (protocadherin beta 13)
- Pcsk5 (proprotein convertase subtilisin/kexin type 5)
- Pcsk9 (proprotein convertase subtilisin/kexin type 9)
- Pex3 (peroxisomal biogenesis factor 3)
- Pgam5 (phosphoglycerate mutase family member 5)
- Pkn2 (protein kinase N2)
- Plcg2 (phospholipase C, gamma 2)
- Prkab1 (protein kinase, AMP-activated, beta 1 non-catalytic subunit)
- Prkd3 (protein kinase D3)
- Ptchd3 (patched domain containing 3)
- Rab36 (RAB36, member RAS oncogene family)
- Rab5c (RAB5C, member RAS oncogene family)
- Rapgefl1 (Rap guanine nucleotide exchange factor (GEF)-like 1)
- Rc3h2 (ring finger and CCCH-type zinc finger domains 2)
- Rgp1 (RAB6A GEF compex partner 1)
- Rhd (Rh blood group, D antigen)
- Rnf10 (ring finger protein 10)
- Sar1b (secretion associated Ras related GTPase 1B)
- Sec16b (SEC16 homolog B, endoplasmic reticulum export factor)
- Sec24a (SEC24 homolog A, COPII coat complex component)
- Setbp1 (SET binding protein 1)
- Setd1a (SET domain containing 1A)
- Setd1b (SET domain containing 1B)
- Sgo1 (shugoshin 1)
- Sidt2 (SID1 transmembrane family, member 2)
- Sik3 (SIK family kinase 3)
- Slain2 (SLAIN motif family, member 2)
- Slc16a2 (solute carrier family 16 (monocarboxylic acid transporters), member 2)
- Gda (guanine deaminase)
- Slc29a3 (solute carrier family 29 (nucleoside transporters), member 3)
- Slc38a2 (solute carrier family 38, member 2)
- Smc5 (structural maintenance of chromosomes 5)
- Spns2 (SPNS lysolipid transporter 2, sphingosine-1-phosphate)
- Tex261 (testis expressed gene 261)
- Tial1 (Tia1 cytotoxic granule-associated RNA binding protein-like 1)
- Tmc6 (transmembrane channel-like gene family 6)
- Tmem203 (transmembrane protein 203)
- Tnip1 (TNFAIP3 interacting protein 1)
- Tnks (tankyrase, TRF1-interacting ankyrin-related ADP-ribose polymerase)
- Tox (thymocyte selection-associated high mobility group box)
- Trim56 (tripartite motif-containing 56)
- Trim8 (tripartite motif-containing 8)
- Trmt1 (tRNA methyltransferase 1)
- Ttc28 (tetratricopeptide repeat domain 28)
- Txndc5 (thioredoxin domain containing 5)
- Ube2d1 (ubiquitin-conjugating enzyme E2D 1)
- Ube3b (ubiquitin protein ligase E3B)
- Vangl2 (VANGL planar cell polarity 2)
- Vil1 (villin 1)
- Vkorc1l1 (vitamin K epoxide reductase complex, subunit 1-like 1)
- Wrap53 (WD repeat containing, antisense to Trp53)
- Xbp1 (X-box binding protein 1)
- Ywhab (tyrosine 3-monooxygenase/tryptophan 5-monooxygenase activation protein, beta polypeptide)
- Zfand6 (zinc finger, AN1-type domain 6)

Gene list: Decreased Circulating Cholesterol Level (MP:0005179)
